ZC3HAV1L
Homo sapiens, miEAA, miRTarBase mature

microRNAs (107):
hsa-miR-4500, hsa-miR-6878-5p, hsa-miR-363-3p, hsa-miR-5197-5p, hsa-miR-214-5p, hsa-miR-4476, hsa-miR-548am-3p, hsa-miR-548f-3p, hsa-miR-1252-5p, hsa-miR-548x-3p, hsa-miR-6783-5p, hsa-miR-4316, hsa-miR-7515, hsa-miR-548aj-3p, hsa-miR-4257, hsa-let-7a-5p, hsa-miR-548aq-3p, hsa-miR-6847-3p, hsa-miR-4715-3p, hsa-miR-873-5p, hsa-miR-4441, hsa-miR-98-5p, hsa-miR-5697, hsa-miR-181d-5p, hsa-miR-655-5p,
hsa-miR-548ah-3p, hsa-miR-6804-5p, hsa-miR-6876-5p, hsa-miR-510-3p, hsa-let-7f-5p, hsa-miR-1286, hsa-miR-154-5p, hsa-miR-143-3p, hsa-miR-3202, hsa-miR-4325, hsa-miR-548g-3p, hsa-miR-548j-3p, hsa-miR-766-5p, hsa-miR-4756-5p, hsa-miR-486-3p, hsa-miR-4480, hsa-miR-3153, hsa-miR-3064-3p, hsa-miR-3154, hsa-miR-92a-3p, hsa-let-7i-5p, hsa-miR-32-5p, hsa-miR-6771-3p, hsa-miR-181b-5p, hsa-miR-6739-5p,
hsa-let-7b-5p, hsa-miR-6847-5p, hsa-miR-6743-5p, hsa-miR-449c-3p, hsa-miR-340-3p, hsa-miR-4770, hsa-let-7c-5p, hsa-miR-494-3p, hsa-miR-4262, hsa-miR-658, hsa-miR-7855-5p, hsa-miR-3159, hsa-miR-548e-3p, hsa-miR-4708-5p, hsa-miR-1272, hsa-miR-6510-5p, hsa-miR-367-3p, hsa-miR-1294, hsa-miR-6770-5p, hsa-let-7e-5p, hsa-miR-584-5p, hsa-miR-5684, hsa-miR-4688, hsa-miR-25-5p, hsa-miR-4732-5p,
hsa-miR-8065, hsa-let-7g-5p, hsa-miR-6760-5p, hsa-miR-6827-3p, hsa-miR-4270, hsa-miR-548ae-3p, hsa-miR-1321, hsa-miR-92b-3p, hsa-miR-202-3p, hsa-miR-181c-5p, hsa-miR-4458, hsa-miR-6514-3p, hsa-miR-2278, hsa-miR-3919, hsa-miR-1292-3p, hsa-miR-4739, hsa-miR-6840-3p, hsa-miR-548a-3p, hsa-miR-181a-5p, hsa-let-7d-5p, hsa-miR-7106-5p, hsa-miR-548az-3p, hsa-miR-183-5p, hsa-miR-6733-5p, hsa-miR-7977,
hsa-miR-892c-5p, hsa-miR-6088, hsa-miR-25-3p, hsa-miR-6754-5p, hsa-miR-6811-3p, hsa-miR-548ar-3p, hsa-miR-1244
